NONMMUG030822
Mus musculus, miEAA, NPInter mature

microRNAs (37):
mmu-miR-7a-5p mmu-miR-182-5p mmu-miR-6389 mmu-miR-452-3p mmu-miR-6341 mmu-miR-326-3p mmu-miR-30d-5p mmu-miR-199b-5p mmu-miR-96-5p mmu-miR-7b-5p mmu-miR-301a-3p mmu-miR-503-5p mmu-miR-5127 mmu-miR-301b-3p mmu-miR-30e-5p mmu-miR-320-3p mmu-miR-130b-3p mmu-miR-199a-5p mmu-miR-721 mmu-miR-7239-3p mmu-miR-351-5p mmu-miR-500-3p mmu-miR-377-3p mmu-miR-493-3p mmu-miR-6394
mmu-miR-6382 mmu-miR-760-3p mmu-miR-532-5p mmu-miR-331-3p mmu-miR-490-3p mmu-miR-682 mmu-miR-501-3p mmu-miR-33-5p mmu-miR-136-5p mmu-miR-370-3p mmu-miR-6367 mmu-miR-330-5p
